distal arthrogryposis type 2B3
Saccharomyces cerevisiae S288C, Alliance of Genome Resources disease annotations

A distal arthrogryposis type 2B that has material basis in heterozygous mutation in the MYH3 gene on chromosome 17p13.1.

Identifier: DOID:0111602
Synonyms: DA2B3; distal arthrogryposis type 2B3 (Sheldon-Hall)
Parent terms: is a autosomal dominant disease; is a distal arthrogryposis type 2B
Evidence codes: IEA electronic annotation

Associated genes (1):
- MYO1 (myosin 1): implicated via orthology, IEA based on MYH3 (Hsa), Mhc (Dme)
